BUTOBARBITAL
Homo sapiens, DGIdb

Targets (10):
- CHRNA4 (cholinergic receptor nicotinic alpha 4 subunit): TEND, TdgClinicalTrial
- CHRNA7 (cholinergic receptor nicotinic alpha 7 subunit): TEND, TdgClinicalTrial
- GABRA1 (gamma-aminobutyric acid type A receptor subunit alpha1): TEND, TTD, TdgClinicalTrial
- GABRA2 (gamma-aminobutyric acid type A receptor subunit alpha2): TEND, TdgClinicalTrial
- GABRA3 (gamma-aminobutyric acid type A receptor subunit alpha3): TEND, TdgClinicalTrial
- GABRA4 (gamma-aminobutyric acid type A receptor subunit alpha4): TEND, TdgClinicalTrial
- GABRA5 (gamma-aminobutyric acid type A receptor subunit alpha5): TEND, TdgClinicalTrial
- GABRA6 (gamma-aminobutyric acid type A receptor subunit alpha6): TEND, TdgClinicalTrial
- GRIA2 (glutamate ionotropic receptor AMPA type subunit 2): TEND, TdgClinicalTrial
- GRIK2 (glutamate ionotropic receptor kainate type subunit 2): TEND, TdgClinicalTrial
